# Brooke-Spiegler syndrome

Organism: Homo sapiens
Source: Enrichr library Rare Diseases AutoRIF Gene Lists
Set type: genes associated with a disease
Resource: https://amp.pharm.mssm.edu/geneshot/

Genes (79):
ACCS, AIDA, AIM2, ANG, AURKB, BAD, BAP1, BNIP3, BOLL, CBLIF, CCS, CD14, CD200, CD34, CD4, CD40, CD44, CEACAM5, CEP350, CHUK, CSK, CTNNB1, CYLD, DAP, DDX41,
EDA2R, EDAR, FOXP3, GAN, GBP5, GNE, HIF1A, IDE, IFI16, IFNG, IKBKB, IKBKE, IKBKG, IL2RA, IL6, IL9, INA, KRT20, LBP, MAL, MAP2K7, MAVS, MTOR, MYB, MYD88,
NFIB, NUCLEOLIN, PDC, PHLDA1, PLAG1, RACK1, RAG1, REN, RHO, SIGIRR, SMAD3, SMAD4, SMAD7, SMARCA2, SMARCA4, SMARCE1, TANK, TBK1, TES, TIRAP, TNF, TNFSF11, TP53, TPM3, TRAC,
TRAF2, TRAF6, ULK1, WNT3
